Organism: Homo sapiens
Source: Probes & Drugs

Targets (4):
- ADRB1 (adrenoceptor beta 1): antagonist; biochemical pActivity 9.95; cellular pActivity 10.05
- ADRB2 (adrenoceptor beta 2): antagonist; biochemical pActivity 10.2; cellular pActivity 10.52
- ADRB3 (adrenoceptor beta 3): agonist, partial agonist; biochemical pActivity 8.6
- DNM1 (dynamin 1): biochemical pActivity 4.1

Compound: CARAZOLOL
